Relations of Homo sapiens ZBTB39 in curated interaction databases, through Pathway Commons

ZBTB39 interacts with AIM2 (IntAct/BioGRID) [PMID 25665578]; AOPEP (BioGRID) [PMID 33961781]; AQP1 (IntAct/BioGRID) [PMID 32296183]; CIAO3 (IntAct/BioGRID) [PMID 28514442, 33961781]; CIC (BioGRID) [PMID 29844126]; ELAVL1 (BioGRID) [PMID 19322201]; FAM86C1P (BioGRID) [PMID 33961781]; FOXK1 (IntAct/BioGRID) [PMID 28514442]; FOXK2 (IntAct/BioGRID) [PMID 28514442, 33961781]; GAS8 (IntAct/BioGRID) [PMID 32296183]; GRHL1 (IntAct) [PMID 35013237]; H4C1 (BioGRID) [PMID 30804502]; H4C11 (BioGRID) [PMID 30804502]; H4C12 (BioGRID) [PMID 30804502]; H4C13 (BioGRID) [PMID 30804502]; H4C14 (BioGRID) [PMID 30804502]; H4C15 (BioGRID) [PMID 30804502]; H4C16 (BioGRID) [PMID 30804502]; H4C2 (BioGRID) [PMID 30804502]; H4C3 (BioGRID) [PMID 30804502]; H4C4 (BioGRID) [PMID 30804502]; H4C5 (BioGRID) [PMID 30804502]; H4C6 (BioGRID) [PMID 30804502]; H4C8 (BioGRID) [PMID 30804502]; H4C9 (BioGRID) [PMID 30804502].
ZBTB39 interacts with IL16 (IntAct/BioGRID) [PMID 32296183]; KDM1A (IntAct/BioGRID) [PMID 32296183]; NOTCH2 (BioGRID) [PMID 33961781]; PLK4 (IntAct/BioGRID) [PMID 32296183]; PRKN (BioGRID) [PMID 35509820]; PSMD2 (IntAct/BioGRID) [PMID 32296183]; SUMO2 (IntAct/BioGRID) [PMID 32296183]; SUMO3 (IntAct/BioGRID) [PMID 32296183]; TCEANC (IntAct/BioGRID) [PMID 32296183]; TRIM41 (IntAct/BioGRID) [PMID 32296183]; TSGA10 (IntAct/BioGRID) [PMID 32296183].